Organism: Homo sapiens
Source: Enrichr library HuBMAP ASCTplusB augmented 2022
Set type: marker genes of a cell type
Resource: https://hubmapconsortium.github.io/ccf-asct-reporter/

Genes (101):
DES, RP11-270B14.1, RP11-270C12.3, RP11-270F18.2, RP11-270L13.1, RP11-270M14.1, RP11-271C24.3, RP11-271K11.1, RP11-271K11.5, RP11-271K11.6, RP11-272G22.1, RP11-272G22.2, RP11-272G22.3, RP11-272J7.6, RP11-272L13.2, RP11-272L13.4, RP11-272M24.2, RP11-272P10.3, RP11-273P3.1, RP11-274B18.3, RP11-274B21.1, RP11-274B21.12, RP11-274B21.13, RP11-274B21.2, RP11-274B21.3,
RP11-274B21.4, RP11-274B21.5, RP11-274E6.1, RP11-274E7.1, RP11-274E7.2, RP11-274J15.2, RP11-281B1.2, RP11-281H11.2, RP11-281J9.1, RP11-281O15.2, RP11-281O15.5, RP11-281O15.7, RP11-281P11.1, RP11-282M16.1, RP11-282M24.1, RP11-283C24.2, RP11-284B18.3, RP11-284H12.1, RP11-284L19.1, RP11-285A15.1, RP11-285M22.2, RP11-286B5.1, RP11-286H14.1, RP11-286H14.2, RP11-286H14.4,
RP11-286N22.8, RP11-287D1.3, RP11-287F9.1, RP11-287J9.1, RP11-288C17.1, RP11-288C17.3, RP11-288D15.1, RP11-288E14.2, RP11-288G3.3, RP11-288G3.4, RP11-288H12.3, RP11-288K12.1, RP11-289A15.1, RP11-289E15.1, RP11-289I10.2, RP11-289I10.3, RP11-289K10.1, RP11-28B23.1, RP11-28O3.1, RP11-28P17.3, RP11-290D2.5, RP11-290H9.2, RP11-290I21.2, RP11-290L1.4, RP11-290L1.6,
RP11-290L1.7, RP11-290L7.3, RP11-290L7.5, RP11-290O12.1, RP11-290P14.2, RP11-291C6.1, RP11-291H24.1, RP11-291L19.1, RP11-291L22.9, RP11-291O7.1, RP11-292B8.2, RP11-292I17.1, RP11-292K15.1, RP11-292K15.2, RP11-293A21.2, RP11-293B20.2, RP11-293B7.1, RP11-293D9.2, RP11-293F5.8, RP11-293G6__B.8, RP11-293I14.2, RP11-293K19.1, RP11-294C11.1, RP11-294C11.10, RP11-294C11.11,
RP11-294C11.3

Gene list: Skeletal Muscle cell - Large Intestine
